# MutLalpha complex

Organism: Caenorhabditis elegans
Source: Gene Ontology annotations
Aspect: cellular component
Evidence codes: IBA biological aspect of ancestor

A heterodimer involved in the recognition of base-base and small insertion/deletion mismatches. In human the complex consists of two subunits, MLH1 and PMS2.

Genes annotated directly (2):
- mlh-1 (DNA mismatch repair protein S5 domain-containing protein): part of, IBA
- pms-2 (Mismatch repair endonuclease PMS2): part of, IBA

Identifier: GO:0032389
Synonyms: MLH1/PMS2 complex; MutL-alpha complex
Parent terms: is a mismatch repair complex; is a nuclear protein-containing complex
